generalized epilepsy with febrile seizures plus 2
Homo sapiens, Alliance of Genome Resources disease annotations

A generalized epilepsy with febrile seizures plus that has material basis in heterozygous mutation in SCN1A on chromosome 2q24.3.

Identifier: DOID:0111294
Synonyms: GEFS+2; GEFS+, type 2; GEFSP2; generalised epilepsy with febrile seizures plus 2; generalised epilepsy with febrile seizures plus type 2; generalized epilepsy with febrile seizures plus, type 2
Parent terms: is a generalized epilepsy with febrile seizures plus
Evidence codes: IAGP association of genotype and phenotype; IEA electronic annotation

Associated genes (10):
- SCN3A (sodium voltage-gated channel alpha subunit 3): implicated via orthology, IEA based on para (Dme)
- SCN4A (sodium voltage-gated channel alpha subunit 4): implicated via orthology, IEA based on para (Dme)
- SCN10A (sodium voltage-gated channel alpha subunit 10): implicated via orthology, IEA based on para (Dme)
- SCN11A (sodium voltage-gated channel alpha subunit 11): implicated via orthology, IEA based on para (Dme)
- SCN9A (sodium voltage-gated channel alpha subunit 9): implicated via orthology, IEA based on para (Dme)
- SCN8A (sodium voltage-gated channel alpha subunit 8): implicated via orthology, IEA based on para (Dme)
- SCN7A (sodium voltage-gated channel alpha subunit 7): implicated via orthology, IEA based on para (Dme)
- SCN5A (sodium voltage-gated channel alpha subunit 5): implicated via orthology, IEA based on para (Dme)
- SCN1A (sodium voltage-gated channel alpha subunit 1): implicated, IAGP PMID:10742094; IAGP | implicated via orthology, IEA based on para (Dme)
- SCN2A (sodium voltage-gated channel alpha subunit 2): implicated via orthology, IEA based on para (Dme)
